Organism: Homo sapiens
Source: Gene Ontology annotations
Aspect: biological process
Evidence codes: IDA direct assay; IEA electronic annotation; IMP mutant phenotype; ISS sequence or structural similarity; NAS non-traceable author statement; TAS traceable author statement

Genes annotated directly (13):
- SLC22A3 (solute carrier family 22 member 3): involved in, IMP (occurs in astrocyte; has input histamine; has target start location external side of plasma membrane; has target end location cytoplasmic side of plasma membrane) PMID:23505051; IEA
- SNAP25 (synaptosome associated protein 25): involved in, NAS PMID:8760387
- SLC6A11 (solute carrier family 6 member 11): involved in, IEA
- SLC29A4 (solute carrier family 29 member 4): involved in, IMP (occurs in astrocyte; has input histamine; has target start location external side of plasma membrane; has target end location cytoplasmic side of plasma membrane) PMID:23505051
- SLC38A1 (solute carrier family 38 member 1): involved in, TAS
- SLC29A2 (solute carrier family 29 member 2): involved in, ISS (has input adenosine; occurs in striatum); IEA
- SLC29A1 (solute carrier family 29 member 1 (Augustine blood group)): involved in, ISS (has input adenosine; occurs in striatum); IEA
- SLC1A6 (solute carrier family 1 member 6): involved in, IDA PMID:7791878; IMP PMID:7791878; NAS PMID:7791878
- SLC1A3 (solute carrier family 1 member 3): involved in, TAS PMID:8647279
- SLC1A7 (solute carrier family 1 member 7): involved in, IDA PMID:9108121; IMP PMID:9108121; NAS PMID:9108121
- SLC6A9 (solute carrier family 6 member 9): involved in, IEA
- SLC6A3 (solute carrier family 6 member 3): involved in, IEA
- ATP1A2 (ATPase Na+/K+ transporting subunit alpha 2): involved in, ISS (occurs in amygdala; occurs in embryo; has input gamma-aminobutyric acid; occurs in synapse; occurs in piriform cortex)

Further genes annotated to more specific terms (13):
- SLC18A1 (solute carrier family 18 member A1)
- SLC18A2 (solute carrier family 18 member A2)
- SLC18A3 (solute carrier family 18 member A3)
- SLC18B1 (solute carrier family 18 member B1)
- SLC1A2 (solute carrier family 1 member 2)
- SLC22A1 (solute carrier family 22 member 1)
- SLC22A2 (solute carrier family 22 member 2)
- SLC6A1 (solute carrier family 6 member 1)
- SLC6A12 (solute carrier family 6 member 12)
- SLC6A13 (solute carrier family 6 member 13)
- SLC6A2 (solute carrier family 6 member 2)
- SLC6A4 (solute carrier family 6 member 4)
- SNCA (synuclein alpha)

GO term: neurotransmitter uptake
The directed movement of neurotransmitters into neurons or glial cells. This process leads to inactivation and recycling of neurotransmitters.
Identifier: GO:0001504
Synonyms: neurotransmitter import
Parent terms: is a neurotransmitter transport; is a import into cell
Child terms with annotated genes: histamine uptake (4); neurotransmitter reuptake (17)
